Disease: autosomal dominant intellectual developmental disorder 55
Species: Saccharomyces cerevisiae S288C
Database: Alliance of Genome Resources disease annotations
Description: An autosomal dominant intellectual developmental disorder that is characterized by onset of myoclonic seizures in the first years of life, global developmental delay, intellectual disability, speech delay and ataxic gait that has material basis in heterozygous mutation in the NUS1 gene on chromosome 6q22.
Identifier: DOID:0080227
Synonyms: autosomal dominant intellectual developmental disorder 55 with seizures; autosomal dominant mental retardation 55; autosomal dominant mental retardation 55 with seizures; INTELLECTUAL DISABILITY, AUTOSOMAL DOMINANT 55, WITH SEIZURES; MRD55
Parent terms: is a autosomal dominant intellectual developmental disorder
Evidence codes: IEA electronic annotation

Associated genes (1):
- NUS1 (ditrans,polycis-polyprenyl diphosphate synthase): implicated via orthology, IEA based on NUS1 (Hsa), Tango14 (Dme)
